Organism: Saccharomyces cerevisiae S288C
Source: Alliance of Genome Resources disease annotations
Evidence codes: IEA electronic annotation

Associated genes (32):
- IRA1 (GTPase-activating protein IRA1): marker via orthology, IEA based on Nf1 (Rno)
- CTT1 (catalase T): marker via orthology, IEA based on Cat (Rno)
- YRB1 (Ran GTPase-binding protein YRB1): marker via orthology, IEA based on Ranbp1 (Rno)
- RNA1 (GTPase-activating protein RNA1): marker via orthology, IEA based on Rangap1 (Rno)
- RPS0B (40S ribosomal protein uS2 RPS0B): marker via orthology, IEA based on Rpsa (Rno)
- SOD1 (superoxide dismutase SOD1): implicated via orthology, IEA based on SOD1 (Hsa); IEA based on Sod1 (Rno)
- KEX2 (kexin KEX2): marker via orthology, IEA based on Pcsk5 (Rno)
- RIM11 (serine/threonine protein kinase RIM11): implicated via orthology, IEA based on Gsk3b (Rno)
- KRS1 (lysine--tRNA ligase KRS1): marker via orthology, IEA based on Kars1 (Rno)
- HMX1 (Hmx1p): implicated via orthology, IEA based on Hmox1 (Rno)
- YVC1 (Yvc1p): implicated via orthology, IEA based on Trpv1 (Rno)
- NMA1 (nicotinamide-nucleotide adenylyltransferase NMA1): marker via orthology, IEA based on Nmnat1 (Rno)
- TOR1 (phosphatidylinositol kinase-related protein kinase TOR1): implicated via orthology, IEA based on Mtor (Rno)
- MRK1 (putative serine/threonine protein kinase MRK1): implicated via orthology, IEA based on Gsk3b (Rno)
- NMA2 (nicotinamide-nucleotide adenylyltransferase NMA2): marker via orthology, IEA based on Nmnat1 (Rno)
- RPC17 (DNA-directed RNA polymerase III subunit RPC17): marker via orthology, IEA based on Crcp (Rno)
- ERG2 (C-8 sterol isomerase ERG2): marker via orthology, IEA based on Sigmar1 (Rno)
- TOR2 (phosphatidylinositol kinase-related protein kinase TOR2): implicated via orthology, IEA based on Mtor (Rno)
- CCH1 (calcium channel protein CCH1): marker via orthology, IEA based on Cacna1d (Rno)
- GSP1 (Ran GTPase GSP1): implicated via orthology, IEA based on Ran (Rno)
- PRP45 (mRNA splicing protein PRP45): implicated via orthology, IEA based on Snw1 (Rno)
- FOL2 (GTP cyclohydrolase I): marker via orthology, IEA based on Gch1 (Rno)
- CTA1 (catalase A): marker via orthology, IEA based on Cat (Rno)
- POL30 (proliferating cell nuclear antigen): marker via orthology, IEA based on Pcna (Rno)
- ABF2 (DNA-binding protein ABF2): implicated via orthology, IEA based on Hmgb1 (Rno)
- ABP1 (Abp1p): marker via orthology, IEA based on Dbn1 (Rno)
- IRA2 (Ras GTPase activating protein IRA2): marker via orthology, IEA based on Nf1 (Rno)
- GLN4 (glutamine--tRNA ligase): marker via orthology, IEA based on Qars1 (Rno)
- MYO1 (myosin 1): marker via orthology, IEA based on Myh4 (Rno)
- GSP2 (Ran GTPase GSP2): implicated via orthology, IEA based on Ran (Rno)
- LAG1 (sphingosine N-acyltransferase LAG1): marker via orthology, IEA based on Cers2 (Rno)
- RPS0A (40S ribosomal protein uS2 RPS0A): marker via orthology, IEA based on Rpsa (Rno)

Disease: sciatic neuropathy
Disease or damage involving the SCIATIC NERVE, which divides into the PERONEAL NERVE and TIBIAL NERVE (see also PERONEAL NEUROPATHIES and TIBIAL NEUROPATHY). Clinical manifestations may include SCIATICA or pain localized to the hip, PARESIS or PARALYSIS of posterior thigh muscles and muscles innervated by the peroneal and tibial nerves, and sensory loss involving the lateral and posterior thigh, posterior and lateral leg, and sole of the foot. The sciatic nerve may be affected by trauma; ISCHEMIA; COLLAGEN DISEASES; and other conditions. (From Adams et al., Principles of Neurology, 6th ed, p1363)
Identifier: DOID:11446
Synonyms: Sciatic Nerve Disease; sciatic nerve diseases; Sciatic Nerve Injuries; Sciatic Nerve Injury; Sciatic Nerve Neuralgia-Neuritis; Sciatic Nerve Palsies
Parent terms: is a lesion of sciatic nerve
